Gene set: DOK3
Species: Homo sapiens
Database: Harmonizome dataset Pathway Commons Protein-Protein Interactions
Description: docking protein 3.  (NCBI Entrez Gene Database, 79930)
Link: http://www.ncbi.nlm.nih.gov/gene/79930
Set type: interacting protein
Association: protein-protein associations from low-throughput or high-throughput protein-protein interaction data
Measurement: association by data aggregation

Genes (14):
- YWHAE (tyrosine 3-monooxygenase/tryptophan 5-monooxygenase activation protein epsilon)
- RET (ret proto-oncogene)
- LYN (LYN proto-oncogene, Src family tyrosine kinase)
- CD2AP (CD2 associated protein)
- FYN (FYN proto-oncogene, Src family tyrosine kinase)
- PLCG2 (phospholipase C gamma 2)
- GRB2 (growth factor receptor bound protein 2)
- LCK (LCK proto-oncogene, Src family tyrosine kinase)
- ABL1 (ABL proto-oncogene 1, non-receptor tyrosine kinase)
- LRRK1 (leucine rich repeat kinase 1)
- BLNK (B cell linker)
- MAP2K4 (mitogen-activated protein kinase kinase 4)
- INPP5D (inositol polyphosphate-5-phosphatase D)
- CSK (C-terminal Src kinase)
